Organism: Drosophila melanogaster
Source: Gene Ontology annotations
Aspect: cellular component
Evidence codes: IBA biological aspect of ancestor; ISS sequence or structural similarity; NAS non-traceable author statement

Genes annotated directly (8):
- thoc7 (thoc7): part of, NAS PMID:27036967; ISS
- Hel25E (Helicase at 25E): part of, NAS PMID:27036967; ISS
- Ref1: part of, NAS PMID:27036967; ISS
- thoc6 (thoc6): part of, NAS PMID:27036967; ISS; IBA
- Hpr1 (Hpr1): part of, NAS PMID:27036967; ISS
- tho2 (tho2): part of, NAS PMID:27036967; ISS
- thoc5 (thoc5): part of, NAS PMID:27036967; ISS
- tex (tex): part of, NAS PMID:27036967; ISS

GO term: transcription export complex
The transcription export (TREX) complex couples transcription elongation by RNA polymerase II to mRNA export. The complex associates with the polymerase and travels with it along the length of the transcribed gene. TREX is composed of the THO transcription elongation complex as well as other proteins that couple THO to mRNA export proteins. The TREX complex is known to be found in a wide range of eukaryotes, including S. cerevisiae and metazoans.
Identifier: GO:0000346
Synonyms: TREX complex
Parent terms: is a nuclear protein-containing complex
Child terms with annotated genes: THO complex part of transcription export complex (5)
